Curated Gene Ontology annotations of one organism
Evidence codes: IPI physical interaction

identical protein binding (molecular function, GO:0042802)
- P03630 (Capsid protein): enables, IPI with UniProtKB:P03630 PMID:18066080

Organism: Pseudomonas phage PP7
